Organism: Homo sapiens
Source: DisGeNET, all sources
Class: Disease or Syndrome

Score 0.3 or more (1):
- PFKM (phosphofructokinase, muscle)

Score 0.1 to 0.3 (1):
- HIF1A (hypoxia inducible factor 1 subunit alpha)

Score below 0.1, mostly text-mined (7):
- AMPD3 (adenosine monophosphate deaminase 3)
- APRT (adenine phosphoribosyltransferase)
- GCK (glucokinase)
- IMPA1 (inositol monophosphatase 1)
- MFAP1 (microfibril associated protein 1)
- PYGM (glycogen phosphorylase, muscle associated)
- BRAP (BRCA1 associated protein)

Disease: Glycogen Storage Disease Type VII
UMLS: C0017926
